Organism: Sus scrofa
Source: singleCellBase
Tissue: Lung

Markers, PMID 31840053 (1):
ITGA8

Cell type: Fibroblasts, Lung
Papers: Single-cell connectomic analysis of adult mammalian lungs
